Organism: Nakaseomyces glabratus CBS 138
Source: Gene Ontology annotations
Aspect: molecular function
Evidence codes: IEA electronic annotation

Genes annotated directly (1):
- CAGL0F00253g: enables, IEA

GO term: indole-3-glycerol-phosphate synthase activity
Catalysis of the reaction: 1-(2-carboxyphenylamino)-1-deoxy-D-ribulose 5-phosphate = 1-(indol-3-yl)glycerol 3-phosphate + CO2 + H2O.
Identifier: GO:0004425
Parent terms: is a carboxy-lyase activity
